# plasma membrane lactate transport

Organism: Homo sapiens
Source: Harmonizome dataset GO Biological Process Annotations 2015
Set type: biological process

The directed movement of lactate across a plasma membrane. (Gene Ontology, GO_0035879)

Genes (7):
- EMB (embigin)
- SLC16A1 (solute carrier family 16 member 1)
- SLC16A12 (solute carrier family 16 member 12)
- SLC16A3 (solute carrier family 16 member 3)
- SLC16A5 (solute carrier family 16 member 5)
- SLC16A7 (solute carrier family 16 member 7)
- SLC16A8 (solute carrier family 16 member 8)

Link: http://amigo.geneontology.org/amigo/term/GO:0035879
